Phenotype: Abnormal renal medulla morphology
Species: Homo sapiens
Database: Human Phenotype Ontology gene annotations
Description: Any structural abnormality of the medulla of the kidney.
Identifier: HP:0100957
Synonyms: Abnormality of the renal medulla
Parent terms: is a Abnormal renal morphology
Child terms with annotated genes: Nephronophthisis (36); Renal corticomedullary cysts (9); Abnormal renal corticomedullary differentiation (23); Multiple small medullary renal cysts (4); Abnormal medullary pyramid morphology (2)

Genes with this phenotype in their diseases (2):
- NPHP1 (nephrocystin 1): Joubert syndrome with renal defect (OMIM:609583)
- ZNF699 (zinc finger protein 699): DEGCAGS syndrome (OMIM:619488, 1/13)

Further genes annotated to more specific terms (59):
ACTN4 AHI1 ANKS6 AP2S1 BSND CEP120 CEP164 CEP290 CEP83 CLCN7 COQ7 CRB2 DCDC2 DHX16 DYNC2H1 DYNC2I1 DYNC2I2 DYNC2LI1 DZIP1L FAN1 GLIS2 H4C3 IFNG IFT140 IFT172
IFT43 IFT54 IFT80 INVS IQCB1 JAG1 KIAA0753 LONP1 MAPKBP1 MUC1 NEK8 NIPBL NPHP3 NPHP4 PAX2 PBX1 PDCD6IP PDHA1 PKHD1 RPGRIP1L SDCCAG8 TMEM138 TMEM216 TMEM67 TRIP11
TSC2 TTC21B TULP3 UMOD USP18 VPS33B WDR19 XPNPEP3 ZNF423
